Hyperpolarization cyclic nucleotide-gated channel 2 (HCN2)
Therapeutic Target Database, literature-reported target

Gene: HCN2
Synonyms: Potassium/sodium hyperpolarization-activated cyclic nucleotide-gated channel 2; Brain cyclic nucleotide-gated channel 2; BCNG2; BCNG-2
Class: Voltage-gated ion channel
Function: Contributes to the native pacemaker currents in heart (If) and in neurons (Ih). Can also transport ammonium in the distal nephron. Produces a large instantaneous current. Modulated by intracellular chloride ions and pH; acidic pH shifts the activation to more negative voltages. Hyperpolarization-activated ion channel exhibiting weak selectivity for potassium over sodium ions.

Drugs by highest clinical status
Investigative: cyclic CMP (activator); PIP2 (activator)
